Relations of Homo sapiens PCSK1 in MSigDB transcription factor motif sets, through Pathway Commons

PCSK1 has its expression controlled by ATF1; ATF2; ATF3; BACH2; CDX2; CREB1; CRX; E2F1; E2F4; FOXC1; FOXF2; JUN; LEF1; MEF2A; NKX2-1; PITX2; RB1; TFAP4; TFDP1; TFDP2.